Organism: Sus scrofa
Source: Gene Ontology annotations
Aspect: biological process
Evidence codes: IEA electronic annotation

Genes annotated directly (1):
- FOXF2 (forkhead box F2): involved in, IEA

Further genes annotated to more specific terms (16):
- GPS2 (G protein pathway suppressor 2)
- SPSB4 (splA/ryanodine receptor domain and SOCS box containing 4)
- DDX3X (DEAD-box helicase 3 X-linked)
- CUL3 (cullin 3)
- BIRC2 (baculoviral IAP repeat containing 2)
- PPIA (peptidylprolyl isomerase A)
- PTPN22 (protein tyrosine phosphatase non-receptor type 22)
- CEP63 (centrosomal protein 63)
- UBE2V2 (ubiquitin conjugating enzyme E2 V2)
- TRIM44 (tripartite motif containing 44)
- STK33 (serine/threonine kinase 33)
- MARCHF7 (membrane associated ring-CH-type finger 7)
- XIAP (X-linked inhibitor of apoptosis)
- PLAA (phospholipase A2 activating protein)
- KCTD10 (potassium channel tetramerization domain containing 10)
- RIPK2 (receptor interacting serine/threonine kinase 2)

GO term: regulation of protein polyubiquitination
Any process that modulates the frequency, rate or extent of protein polyubiquitination.
Identifier: GO:1902914
Synonyms: regulation of protein polyubiquitinylation; regulation of protein polyubiquitylation
Parent terms: is a regulation of protein ubiquitination
Regulates: regulates protein polyubiquitination
Child terms with annotated genes: regulation of protein K48-linked ubiquitination (3); regulation of protein K63-linked ubiquitination (10); regulation of protein linear polyubiquitination (1); negative regulation of protein polyubiquitination (6); positive regulation of protein polyubiquitination (10)
